Set: Abnormal Hematopoietic Stem Cell Physiology MP:0010763
Species: Mus musculus
Database: Enrichr library MGI Mammalian Phenotype Level 4 2024
Set type: genes associated with a phenotype
Resource: http://www.informatics.jax.org/

Genes (34):
- Ang (angiogenin, ribonuclease, RNase A family, 5)
- Arhgap21 (Rho GTPase activating protein 21)
- Asxl1 (ASXL transcriptional regulator 1)
- Bid (BH3 interacting domain death agonist)
- Cdh5 (cadherin 5)
- Cdk19 (cyclin dependent kinase 19)
- Cdk6 (cyclin dependent kinase 6)
- Cdkn1a (cyclin dependent kinase inhibitor 1A)
- Fan1 (FANCD2/FANCI-associated nuclease 1)
- Fancc (Fanconi anemia, complementation group C)
- Fancd2 (Fanconi anemia, complementation group D2)
- Fanci (Fanconi anemia, complementation group I)
- Fubp1 (far upstream element (FUSE) binding protein 1)
- Gpc3 (glypican 3)
- Id1 (inhibitor of DNA binding 1, HLH protein)
- Jam2 (junction adhesion molecule 2)
- Kmt2a (lysine (K)-specific methyltransferase 2A)
- Lyl1 (lymphoblastomic leukemia 1)
- Mecom (MDS1 and EVI1 complex locus)
- Msi2 (musashi RNA-binding protein 2)
- Msmp (microseminoprotein, prostate associated)
- Npm1 (nucleophosmin 1)
- Ociad1 (OCIA domain containing 1)
- Pak2 (p21 (RAC1) activated kinase 2)
- Pclaf (PCNA clamp associated factor)
- Per2 (period circadian clock 2)
- Phf19 (PHD finger protein 19)
- Prkdc (protein kinase, DNA activated, catalytic polypeptide)
- Rapgef2 (Rap guanine nucleotide exchange factor (GEF) 2)
- Rps27l (ribosomal protein S27-like)
- Spi1 (Spi-1 proto-oncogene)
- Tet2 (tet methylcytosine dioxygenase 2)
- Tle4 (transducin-like enhancer of split 4)
- Trp53 (transformation related protein 53)
